Disease: Renal Colic
Species: Homo sapiens
Database: Rat Genome Database disease ontology annotations
Description: A severe intermittent and spasmodic pain in the lower back radiating to the groin, scrotum, and labia which is most commonly caused by a kidney stone (RENAL CALCULUS) passing through the URETER or by other urinary track blockage. It is often associated with nausea, vomiting, fever, restlessness, dull pain, frequent urination, and HEMATURIA.
Identifier: DOID:9002274
Synonyms: Acute Renal Colic; Acute Renal Colics; Renal Colics; Ureteral Colic; Ureteral Colics
Parent terms: is a Signs and Symptoms; is a Pain
Evidence codes: IAGP association of genotype and phenotype; IDA direct assay

Genes annotated directly (2):
- ABCC6 (ATP binding cassette subfamily C member 6): IAGP from ClinVar; IAGP from ClinVar PMID:32873932
- CRP (C-reactive protein): IDA PMID:20206981
